Set: Human Exc L6 THEMIS SNTG2
Species: Homo sapiens
Database: Enrichr library Allen Brain Atlas 10x scRNA 2021
Set type: marker genes of a cell type
Resource: https://portal.brain-map.org/

Up-regulated or higher (190):
CA11, SRP54-AS1, SMAD1, LGI4, ZNF721, TNFRSF21, OR14I1, ZBTB46, ARNT, GPR173, CASC15, LOC102723967, RABL6, MTHFD2L, ZSCAN25, METTL16, LOC101928005, TMED8, XKR9, RPL6, MRAS, TRRAP, AP1G2, SLC18B1, RAB10,
SNAP25-AS1, TAPT1-AS1, VPS35, PUS7, CORO1C, CDK10, PRR14L, ABHD6, ZMIZ1-AS1, PPIP5K1, CFDP1, AGAP3, TAF1B, PARGP1, USP32P1, CCNL2, ANKRD27, RAPGEFL1, SLC25A23, TMEM63C, ADSS2, VKORC1L1, IKZF2, SLC16A14, LRRC57,
CERS4, OGG1, PDE1B, ADIPOR2, FBXO3, SNTG2, ZNF706, CYFIP1, FBXW8, GBE1, SEMA4F, CPO, SMURF2, PABPC1, BZW2, SET, STAU1, CNTN1, PUS10, SLAIN2, P4HA1, FARP2, CNTNAP1, PPP2R2D, PCID2,
FRMD6, IRS2, DDI2, LOC105371307, LOC728339, MALT1, BACE2, ZNF587, CRLS1, LINC02693, NSUN6, EIF2B3, USP37, LOC105379011, USP49, YPEL1, LOC105369580, DSE, LRP11, LOC105371308, NUTM2A-AS1, DPF1, FADS3, RTF1, SETDB2,
MRPL1, TBCD, GPR137B, KIAA0753, ZBTB44, BRD4, PITPNM2, CRTC1, ZNF664-FAM101A, LOC646214, MACIR, RAB40B, PPP4R2, NUP214, CCDC144A, MMD, DNAJC2, AAGAB, LOC105375677, RTN4RL1, LOC105379273, ARL17B, RSU1, ING5, MIR646HG,
ZFTRAF1, FEZ2, RPN2, RPL4, PMPCB, SMS, LRRC37B, HIPK3, RC3H1, RUNDC3A, DMTN, CHCHD6, LOC101928451, FAM241A, ZDHHC11B, ZCCHC14, NME4, FDFT1, FRA10AC1, POFUT3, MAP2K6, WWC1, POLR2J3, PSD, RPS6KA5,
SETD3, RPL34, COA6, SERTAD2, TMPO, SLC8A2, STUM, SOCS7, CIAO1, SIRAL1, RNF10, PI4KAP2, OPTN, SMC1A, FNDC3B, ZDHHC22, LAMB1, MYH9, MOXD1, CEP162, PDPK1, B4GALNT1, TPPP, ZNF438, EGLN1,
SCP2, STX2, ZBED3-AS1, NELFA, FERRY3, RIMKLB, LOC100996724, DCUN1D2, MED21, ZNF518B, MARK2, LOC105379014, CRYZL1, NAF1, TTC8

Down-regulated or lower (8):
- ADARB2 (adenosine deaminase RNA specific B2 (inactive))
- KCNMB2 (potassium calcium-activated channel subfamily M regulatory beta subunit 2)
- MAF (MAF bZIP transcription factor)
- PDE10A (phosphodiesterase 10A)
- PDE4B (phosphodiesterase 4B)
- PITPNC1 (phosphatidylinositol transfer protein cytoplasmic 1)
- SORCS3 (sortilin related VPS10 domain containing receptor 3)
- TRMT9B (tRNA methyltransferase 9B (putative))
